# shield

Organism: Danio rerio
Source: ZFIN single-gene phenotypes, by affected structure or process
Aspect: zebrafish anatomy

Embryonic structure that is a local accumulation of cells along the germ ring.  The shield marks the dorsal side of the embryo.

Genes whose perturbation gives this phenotype (43):
- admp (anti-dorsalizing morphogenic protein): (increased size) WT + MO2-admp ZDB-PUB-011217-13
- apcdd1l (APC down-regulated 1 like): (increased distribution) WT + MO1-apcdd1l + MO4-tp53 ZDB-PUB-200423-9; (increased distribution) apcdd1l<x60/x60> ZDB-PUB-200423-9
- bmp2b (bone morphogenetic protein 2b): (increased distribution) TU + MO1-bmp2b ZDB-PUB-200221-16
- ccdc136b (coiled-coil domain containing 136b): (increased distribution) TU + MO1-ccdc136b ZDB-PUB-160802-6
- ccr7 (C-C motif chemokine receptor 7): (increased size) WT + MO2-ccr7 ZDB-PUB-121019-8
- cep128 (centrosomal protein 128): (increased distribution) AB/TL + MO1-cep128 ZDB-PUB-180308-6
- cftr (CF transmembrane conductance regulator): (decreased distribution) cftr<scu102/scu102> (AB) ZDB-PUB-201020-34
- clocka (clock circadian regulator a): (decreased amount) AB + MO1-clocka ZDB-PUB-170709-3
- cthrc1a (collagen triple helix repeat containing 1a): (aplastic) AB + MO1-cthrc1a ZDB-PUB-190512-8
- ctnnb2 (catenin, beta 2): (lateral region absent) ctnnb2<p1/p1> ZDB-PUB-170306-1; (absent) ctnnb2<p1/p1> ZDB-PUB-170306-1
- ctsba (cathepsin Ba): (decreased amount) ctsba<p24bdth/+> (TL) ZDB-PUB-160220-5; (increased distribution) ctsba<p24bdth/+> (TL) ZDB-PUB-160220-5
- dharma (dharma): (blastomere mislocalised) dharma<m168/m168> ZDB-PUB-000824-21; (absent) dharma<m168/m168> (AB) ZDB-PUB-990511-18
- dnaaf1 (dynein axonemal assembly factor 1): (maintenance of ciliary planar beating movement pattern decreased process quality) dnaaf1<tm317b/tm317b> ZDB-PUB-240804-1
- dun: (absent) dun<p15uzat/p15uzat> ZDB-PUB-200422-61
- foxh1 (forkhead box H1): (absent) foxh1<m768/m768> ZDB-PUB-151201-2; (poorly differentiated) foxh1<m768/m768> ZDB-PUB-140923-29
- grip2a (glutamate receptor interacting protein 2a): (absent) grip2a<p06ucal> ZDB-PUB-160217-1; (absent) grip2a<p08ajug> ZDB-PUB-160217-1; (absent) grip2a<t2800> ZDB-PUB-160217-1; 1 more
- hif1al (hypoxia inducible factor 1 subunit alpha, like): (increased distribution) hif1al<mi600/mi600> ZDB-PUB-160115-4
- hwa (huluwa): (absent) hwa<tsu01sm> ZDB-PUB-181127-52; (absent) hwa<tsu32c> ZDB-PUB-181127-52
- kmt5aa (lysine methyltransferase 5Aa): (increased width) TU + MO1-kmt5aa ZDB-PUB-110207-18; (increased width) TU + MO2-kmt5aa ZDB-PUB-110207-18
- lurap1 (leucine rich adaptor protein 1): (absent) lurap1<sdu20/sdu20> ZDB-PUB-171109-4
- lzts2a (leucine zipper, putative tumor suppressor 2a): (increased thickness) WT + MO1-lzts2a ZDB-PUB-111117-24
- marcksb (myristoylated alanine-rich protein kinase C substrate b): (increased distribution) AB + MO1-marcksb ZDB-PUB-190924-12
- mctp2b (multiple C2 domains, transmembrane 2b): (decreased thickness) AB + CRISPR1-mctp2b + CRISPR2-mctp2b + CRISPR3-mctp2b ZDB-PUB-200201-3
- mixl1 (Mix paired-like homeobox): (poorly differentiated) mixl1<m425/m425> ZDB-PUB-140923-29
- mxtx2 (mix-type homeobox gene 2): (morphology) WT + MO1-mxtx2 ZDB-PUB-071227-13
- myf5 (myogenic factor 5): (increased width) AB + MO1-myf5 ZDB-PUB-130905-15
- nanog (nanog homeobox): (increased size) nanog<m1435/m1435> ZDB-PUB-171204-8
- ndr1 (nodal-related 1): (morphology) ndr1<cz35/cz35> ZDB-PUB-080218-4; (aplastic) WT + MO4-ndr1 ZDB-PUB-070920-8
- net1 (neuroepithelial cell transforming 1): (decreased distribution) WT + MO1-net1 ZDB-PUB-161204-10; (decreased amount) WT + MO1-net1 ZDB-PUB-161204-10; (decreased distribution) w25Tg + MO1-net1 ZDB-PUB-161204-10; 2 more
- peli1b (pellino E3 ubiquitin protein ligase 1b): (decreased amount) WT + MO1-peli1b ZDB-PUB-190205-11
- pitx2 (paired-like homeodomain 2): (increased distribution) pitx2<ups6/ups6> ZDB-PUB-180629-6
- pnhd (pinhead): (increased distribution) pnhd<ioz11/ioz11> (TU) ZDB-PUB-200221-16
- pou5f3 (POU domain, class 5, transcription factor 3): (increased thickness) pou5f3<hi349Tg/hi349Tg> ZDB-PUB-060616-57; (decreased size) pou5f3<m793/m793> (AB) ZDB-PUB-080218-29; (malformed) pou5f3<m793/m793> (AB) ZDB-PUB-080218-29
- rab5ab (RAB5A, member RAS oncogene family, b): (absent) WT + MO1-rab5ab ZDB-PUB-141206-3
- setdb2 (SET domain bifurcated histone lysine methyltransferase 2): (distended) WT + MO2-setdb2 ZDB-PUB-110128-11
- sox19b (SRY-box transcription factor 19b): (anatomical structure morphogenesis delayed) sox19b<m1434/m1434> ZDB-PUB-220212-2
- tdgf1 (teratocarcinoma-derived growth factor 1): (decreased amount) tdgf1<ko202/ko202> (AB) ZDB-PUB-180801-9; (morphology) tdgf1<tz257/tz257> ZDB-PUB-080218-4; (poorly differentiated) tdgf1<tz257/tz257> ZDB-PUB-140923-29; 1 more
- tdp2b (tyrosyl-DNA phosphodiesterase 2b): (morphology) WT + MO1-tdp2b + MO2-tdp2b ZDB-PUB-071129-9
- traf7 (TNF receptor-associated factor 7): (positive regulation of cilium beat frequency involved in ciliary motility decreased process quality) sd2Tg/sd2Tg; zn1Tg/zn1Tg + MO1-traf7 ZDB-PUB-230413-50
- tspan4a (tetraspanin 4a): (migrasome decreased amount) tspan4a<tsu2cd/tsu2cd>; s870Tg ZDB-PUB-190803-9
- tspan6 (tetraspanin 6): (migrasome decreased amount) tspan6<tsu10ci/tsu10ci>; s870Tg ZDB-PUB-190803-9
- wnt8a (wingless-type MMTV integration site family, member 8a): (increased width) TU + MO1-wnt8a + MO2-wnt8a ZDB-PUB-110207-18; (spatial pattern) wnt8a<nub20/nub20> (AB) ZDB-PUB-171207-2; (increased distribution) wnt8a<nub20/nub20> (AB) ZDB-PUB-171207-2; 4 more
- zmiz2 (zinc finger, MIZ-type containing 2): (increased size) WT + MO1-zmiz2 ZDB-PUB-150429-15

Identifier: ZFA:0000071
Synonyms: dorsal organizer; organizer; Spemann Mangold organizer; Spemann's organizer
Parent terms: is a anatomical entity; is a embryonic structure; part of germ ring
